Organism: Mus musculus
Source: Mouse Genome Informatics, Mammalian Phenotype annotations of single-gene genotypes

Genes whose perturbation gives this phenotype (18):
- Ascl2 (achaete-scute family bHLH transcription factor 2): Ascl2<tm1Alj>/Ascl2<+> PMID:7773285
- Axin1 (axin 1): Axin1<Fu>/Axin1<+> PMID:24265074; Axin1<Fu>/Axin1<+> PMID:12601169; Axin1<Fu>/Axin1<+> PMID:7276510
- Cdkn1c (cyclin dependent kinase inhibitor 1C): Cdkn1c<tm1Bbd>/Cdkn1c<+> PMID:9136926; Cdkn1c<tm1Kat>/Cdkn1c<+> PMID:10731669; Cdkn1c<tm1Sje>/Cdkn1c<+> PMID:9144284; 2 more
- Cited1 (Cbp/p300-interacting transactivator with Glu/Asp-rich carboxy-terminal domain 1): Cited1<tm1Dunw>/Cited1<+> PMID:14673158
- G6pdx (glucose-6-phosphate dehydrogenase X-linked): G6pdx<tm1Luz>/G6pdx<+> PMID:12169625
- Gnas (GNAS complex locus): Gnas<tm4Lsw>/Gnas<+> PMID:15883378; Gnas<tm2Kel>/Gnas<+> PMID:15798190; Gnas<tm3Kel>/Gnas<+> PMID:19136628
- Grb10 (growth factor receptor bound protein 10): Grb10<Gt(Betageo)1Ward>/Grb10<+> PMID:12829789
- H19 (H19, imprinted maternally expressed transcript): H19<tm1Tilg>/H19<+> PMID:11846487
- Hells (helicase, lymphoid specific): Hells<tm1Kmu>/Hells<tm1Kmu> PMID:15647320
- Meg3 (maternally expressed 3): Meg3<tm1Itl>/Meg3<+> PMID:20610486
- Mirc6: Mirc6<tm1.1Mzhu>/Mirc6<+> PMID:26487685
- Phlda2 (pleckstrin homology like domain, family A, member 2): Phlda2<tm1Bty>/Phlda2<tm1Bty> PMID:12032310; Phlda2<tm2Bty>/Phlda2<tm2Bty> PMID:12032310
- Plac1 (placental specific protein 1): Plac1<tm1(KOMP)Vlcg>/Plac1<+> PMID:22729990
- Plagl1 (pleiomorphic adenoma gene-like 1): Plagl1<Gt(OST181461)Lex>/Plagl1<+> PMID:20167925
- Rasgrf1 (RAS protein-specific guanine nucleotide-releasing factor 1): Rasgrf1<tm3.1Pds>/Rasgrf1<+> PMID:12740578
- Trappc9 (trafficking protein particle complex 9): Trappc9<tm1a(EUCOMM)Wtsi>/Trappc9<+> PMID:32877400
- Ube3a (ubiquitin protein ligase E3A): Ube3a<tm1Alb>/Ube3a<+> PMID:17940072; Ube3a<tm1Yelg>/Ube3a<+> PMID:25866966
- Zfp36l3 (zinc finger protein 36, C3H type-like 3): Zfp36l3<tm1Pjb>/Zfp36l3<+> PMID:26952984

Phenotype: paternal imprinting
establishment of heritable alterations in the activity of a gene that depend on whether it passed through the paternal germline, but that are not encoded by DNA itself
Identifier: MP:0003123
Parent terms: is a genetic imprinting
